# T66-Lung Female 2W

Organism: Rattus norvegicus
Source: Enrichr library MoTrPAC 2023
Set type: genes responding to endurance training in rat tissues
Resource: https://motrpac-data.org/

Up-regulated or higher (16):
Timp3, Aebp1, Scnn1b, Calcoco1, Clip1, Slc6a8, Gata2, Spock2, Anxa8, Sbk1, Neto2, Klf5, Igfbp5, Tacc2, Cyp2b1, Igfbp2

Down-regulated or lower (95):
RT1-Ba AABR07051592.1 Itgb2 Cyth4 Ptpn7 Irf4 Acp5 Def6 Id2 Traf3ip3 Tmem229b Gvin1 Mthfd2 Chi3l1 Cd6 Ripk3 Clip2 Scimp Bcat1 C5 Pik3cd Cetn3 AABR07034730.2 Nckap1l AABR07065699.4
Fam131a Il2rg AABR07034739.1 Igh-6 Mcm2 Tgfbi Sdf2l1 Spn Ikzf3 RT1-Da Smarcb1 Fermt3 Ldha Mki67 Csf2rb AABR07006310.1 Igkvl15 Pld4 AC109901.2 Ube2c Tnfrsf14 Myo1f Hdac6 Bid C1h16orf54
Fmnl1 Ubash3a Lcp1 Mzb1 AABR07065693.3 Lrrc25 Itk Cd247 Cd83 Ms4a7 Ccdc88b Itgax Top2a Cd4 Itga4 Ptafr Ncf4 Il17ra Arhgap30 Ccr5 Cd300le Lsp1 Arhgap9 Naip6 Cxcr3
Cdca7 Mob3a Il16 Fyb1 AABR07017902.1 Tnfrsf1b RT1-A1 Rftn1 Ikzf1 Selplg Fgl2 Cd3e Jak3 Lcp2 Ptprc RT1-Db1 Cotl1 Coro1a Rasal3 Tifab
